Organism: Homo sapiens
Source: ChEA3 tissue library, lung
Content: genes co-expressed with the factor in samples of this tissue

Co-expressed genes (300):
CLIP2, AP2A1, LARP6, RUSC2, EDA2R, MEGF8, FZD2, IGFBP4, CDR2L, FADS2, KIF3C, THSD4, GLI2, KDELR1, ANKRD52, SYDE1, VPS37D, MFGE8, GPX8, ITGB5, GPR20, P3H3, ANO10, TTYH3, CNTNAP1,
FADS1, FKBP10, UNC45A, PAPPA, CHAC1, DPYSL4, ADAM9, MARVELD1, ALDH1L2, SNPH, CD99L2, ABCC4, PTDSS2, CRTAP, BAX, NOMO1, PCDHGA7, NOMO2, UBE2Z, IKBIP, SEC61A1, ABCC1, TEAD1, LAMB1, KIF7,
EHD2, ABL1, EYA4, SLC1A5, RP11-100G15.7, SCAF1, MAGED4B, AEN, ACLY, OCRL, MAP3K10, GPR37, TSPAN4, BMERB1, PRAG1, TRAM2, NID2, P4HB, PIGCP1, EXT2, CERCAM, UBFD1, PGAP4, ANO4, TNFRSF10B,
PLOD1, RAB34, SEC23A, NEO1, SLC35B4, SCARA3, TFE3, LPAR1, MINPP1, KIRREL1, B3GNT9, FAM131C, RTL8C, RAB3IL1, KLC2, BDKRB2, UCHL1, PLCD3, SEC13, SOX12, IRS1, LRRC59, GJD3, FGD1, GPR176,
DKK3, NME4, CENPB, MAP4, LOXL2, SPATA20, SLC39A14, DLG4, SND1, COL12A1, SH2D5, CCDC106, IQSEC2, RP11-1166P10.1, FAM20C, TSLIG3A, NUDT11, TMEM132A, LRP3, SMO, CLPTM1, ZNF469, LTBR, AC004754.3, FAM219A,
NUMBL, ITGB1, SLC4A2, SCRN1, GALNT2, AK5, MYPOP, TWSG1, RAB11FIP5, FBXO17, CLIP3, HOXB6, LINC02693, RP11-404P21.8, AIFM2, ME1, CSDC2, LASP1, GNAI1, TSSK5P, NLGN2, EPHB2, PLOD3, TMTC1, STK32B,
PFN2, SLC39A13, TMEM158, MAP1A, CKAP4, AKT1S1, TEX261, CALU, PLBD2, FOXL1, DBN1, EVI5L, SNX12, FMN2, PSAT1, GLI1, GSK3A, PGD, SHISA4, HSD17B1P1, LTBP1, CHPF2, PTMS, SCARF2, TIMP4,
CTIF, AP1S1, LOXL1, PHF23, COL6A2, RP11-178C3.8, PFKP, RAB23, IARS1, MXRA8, DCTN1, POFUT1, ATP8B2, HCN2, BRSK1, PLOD2, CHRM2, TMX2P1, DLG5, ALPK2, ACO1, KIFBP, RIC8A, FBLIM1, HDLBP,
DRP2, GPC1, PCDHGB5, CD151, PRRX2, SHC1, CA12, ZNF703, SRC, CAP2, CLMP, LLGL1, MTCL1, ATG9A, GBF1, FGFR1, EFEMP2, AC008522.1, DNAJC22, DIRAS1, FAM171A2, PKDCC, SCN9A, CDKN1A, SQSTM1,
RGMB, DNASE1L1, WNT5A, SLC27A4, SMARCA1, MAFG, MRC2, ALDH18A1, APLP1, TMEM214, CHST3, EVA1B, MGAT4B, ATRN, IGF2BP1, IGDCC4, GPSM1, SNX18P7, TPBG, TMEM263, ACTN1, SERPINH1, REEP2, SALL1, SCYL1,
ADAMTS7, GARS1, TOR4A, HS1BP3, PRKCA, PCDHGB4, FAM114A1, HTR1D, ZBTB47, ARSI, ZNF777, DOLK, FSCN2, CACNA2D1, STRN4, TSPAN17, G6PD, ATXN7L3, ABHD12, EIF4G3, ARSL, SAE1, CRAT, TLN2, AMIGO2,
ELK1, DBNDD1, PIK3R2, COL1A1, PLPPR2, FKBP9, CLTCL1, LONP1, SCARB1, CEND1, SPATA31H1, TBX18, GGN, FGF2, TRNP1, GABRB3, SEPTIN8, LRFN4, CTDNEP1, MAP2K2, TCAF1, ADGRA2, ZMAT3, GABRB1, ABCB6

Transcription factor: MEIS3 (Meis homeobox 3)
